Organism: Sus scrofa
Source: Gene Ontology annotations
Aspect: biological process
Evidence codes: IEA electronic annotation

Genes annotated directly (1):
- SIRT2 (sirtuin 2): involved in, IEA

Further genes annotated to more specific terms (4):
- NPR2 (natriuretic peptide receptor 2)
- RAD51AP1 (RAD51 associated protein 1)
- STRA8 (stimulated by retinoic acid 8)
- ZNF605 (zinc finger protein 605)

GO term: positive regulation of meiotic nuclear division
Any process that activates or increases the frequency, rate or extent of meiosis.
Identifier: GO:0045836
Synonyms: positive regulation of meiosis; up regulation of meiosis; up-regulation of meiosis; upregulation of meiosis
Parent terms: is a regulation of meiotic nuclear division; is a positive regulation of meiotic cell cycle; is a positive regulation of nuclear division; is a positive regulation of cell cycle process
Regulates: positively regulates meiotic nuclear division
Child terms with annotated genes: positive regulation of reciprocal meiotic recombination (2); activation of meiosis (2)
